# regulation of axonogenesis

Organism: Homo sapiens
Source: Harmonizome dataset GO Biological Process Annotations 2023
Set type: biological process
Association: gene-biological process associations from curated gene annotations
Measurement: association by literature curation

Any process that modulates the frequency, rate or extent of axonogenesis, the generation of an axon, the long process of a neuron. (Gene Ontology, GO_0050770)

Genes (43):
CHN1, PLXNB1, LRP4, EPHA4, PTEN, KIF13B, THY1, ARHGAP35, SIPA1L1, MAP6, PLXNA2, SLITRK1, TIAM2, EPHB3, GDI1, NRDC, NTRK2, LRRC4C, RUFY3, PLXNB3, AMIGO1, SLIT2, CHODL, PLXNA4, BRSK2,
PLXNB2, PLXNA1, PLXNA3, MCF2, PLXND1, MARK2, PAK3, CDH2, PLXNC1, TIAM1, BRSK1, METRN, PAK1, ROBO1, ROBO2, EFNB3, PAK2, GSK3B

Link: http://amigo.geneontology.org/amigo/term/GO_0050770
